positive regulation of lymphocyte proliferation
Homo sapiens, Gene Ontology annotations

Any process that activates or increases the rate or extent of lymphocyte proliferation.

Identifier: GO:0050671
Synonyms: up regulation of lymphocyte proliferation; up-regulation of lymphocyte proliferation; upregulation of lymphocyte proliferation
Parent terms: is a positive regulation of mononuclear cell proliferation; is a regulation of lymphocyte proliferation; is a positive regulation of lymphocyte activation
Regulates: positively regulates lymphocyte proliferation
Child terms with annotated genes: positive regulation of B cell proliferation (35); positive regulation of natural killer cell proliferation (10); positive regulation of T cell proliferation (84)
Aspect: biological process
Evidence codes: IDA direct assay; IEA electronic annotation; IMP mutant phenotype

Genes annotated directly (7):
- FGF10 (fibroblast growth factor 10): involved in, IDA PMID:19152659
- IL12A (interleukin 12A): involved in, IDA PMID:1674604; IDA PMID:2204066
- IL12B (interleukin 12B): involved in, IDA PMID:1674604
- MPL (MPL proto-oncogene, thrombopoietin receptor): involved in, IEA
- TAC1 (tachykinin precursor 1): involved in, IEA
- TACR1 (tachykinin receptor 1): involved in, IEA
- ZNF335 (zinc finger protein 335): involved in, IMP PMID:23178126

Further genes annotated to more specific terms (110):
NFATC2 CD3E CCL19 VAV3 MIR21 IGF1 JAK2 TCF3 IL2RA RASAL3 HLA-E EBI3 PTPRC CLECL1 MIF TLR9 TIRAP CCL5 CD55 ZP4 CD70 HLA-DPB1 SHH CD1D TNFSF4
IL4 TMIGD2 CD209 LILRB2 CCDC88B IL12RB1 IL5 SASH3 CD6 BCL2 TNFSF13B CLCF1 FADD HAVCR2 TNFSF13 IL1B TNFRSF4 IL7 NCK1 NR5A2 CD74 IL15 TNFSF9 CD276 IL13
IL2 HLA-DMB PPP3CA SLC7A1 MIR30B IGFBP2 IGF2 IL12RB2 IL21 SLAMF1 CD81 AIF1 CD4 CD24 HHLA2 BMI1 CD274 EPO CD28 BTK TGFBR2 AGER VCAM1 CD320 ANXA1
IL6ST IRS2 CCR2 PRLR FLT3LG HMGB1 TYK2 PNP NCK2 PYCARD ICOSLG CHRNB2 XCL1 MEF2C IL1A TRAF6 IL18 IL23A CD40LG CD46 HLA-A TFRC GPR183 IL23R FCGR3A
IL6 EPHB2 LEP ZP3 NCKAP1L TNFRSF13C CD38 FCRL3 LGALS9 HLA-DPA1
